Set: AC220
Species: Homo sapiens
Database: KEA3, KinomeScan library
Content: kinases bound by a drug in KINOMEscan assays

Kinases bound (5):
RET CSF1R PGFRB FLT3 KIT
